Organism: Xenopus laevis
Source: Gene Ontology annotations
Aspect: biological process
Evidence codes: IEA electronic annotation

Genes annotated directly (2):
- sat1.L (spermidine/spermine N1-acetyltransferase 1 L homeolog): acts upstream of or within, IEA
- sat1.S (spermidine/spermine N1-acetyltransferase 1 S homeolog): acts upstream of or within, IEA

GO term: putrescine catabolic process
The chemical reactions and pathways resulting in the breakdown of putrescine, 1,4-diaminobutane; putrescine is the metabolic precursor of spermidine and spermine.
Identifier: GO:0009447
Synonyms: putrescine breakdown; putrescine catabolism; putrescine degradation
Parent terms: is a polyamine catabolic process; is a putrescine metabolic process
